# basolateral plasma membrane (GO:0016323)

Organism: Mus musculus
Source: miEAA, GO Annotations indirect mature

microRNAs (255):
mmu-let-7b-5p mmu-miR-10a-5p mmu-miR-10b-5p mmu-miR-1187 mmu-miR-1192 mmu-miR-1195 mmu-miR-1198-5p mmu-miR-1199-5p mmu-miR-122-5p mmu-miR-124-3p mmu-miR-124-5p mmu-miR-1264-3p mmu-miR-126a-3p mmu-miR-126a-5p mmu-miR-129-1-3p mmu-miR-129-2-3p mmu-miR-129-5p mmu-miR-1298-5p mmu-miR-136-5p mmu-miR-139-5p mmu-miR-140-5p mmu-miR-141-3p mmu-miR-144-3p mmu-miR-146a-3p mmu-miR-146a-5p
mmu-miR-146b-5p mmu-miR-149-5p mmu-miR-150-5p mmu-miR-153-3p mmu-miR-155-5p mmu-miR-15a-5p mmu-miR-16-5p mmu-miR-17-5p mmu-miR-181a-5p mmu-miR-181b-5p mmu-miR-181c-5p mmu-miR-181d-5p mmu-miR-182-5p mmu-miR-1843b-5p mmu-miR-185-5p mmu-miR-186-5p mmu-miR-188-5p mmu-miR-1894-3p mmu-miR-1896 mmu-miR-1897-5p mmu-miR-190a-5p mmu-miR-1912-3p mmu-miR-1927 mmu-miR-1931 mmu-miR-1941-5p
mmu-miR-1942 mmu-miR-1943-5p mmu-miR-1949 mmu-miR-1952 mmu-miR-1954 mmu-miR-1955-3p mmu-miR-1955-5p mmu-miR-1971 mmu-miR-1981-5p mmu-miR-199a-5p mmu-miR-19b-3p mmu-miR-1a-3p mmu-miR-1b-5p mmu-miR-200a-3p mmu-miR-200b-3p mmu-miR-203-3p mmu-miR-203-5p mmu-miR-205-5p mmu-miR-2136 mmu-miR-218-5p mmu-miR-22-3p mmu-miR-223-3p mmu-miR-24-3p mmu-miR-26a-5p mmu-miR-26b-5p
mmu-miR-290a-5p mmu-miR-292a-5p mmu-miR-296-5p mmu-miR-297a-5p mmu-miR-297b-3p mmu-miR-297b-5p mmu-miR-297c-5p mmu-miR-298-5p mmu-miR-301b-3p mmu-miR-3064-5p mmu-miR-3065-5p mmu-miR-3071-5p mmu-miR-3073a-3p mmu-miR-3074-1-3p mmu-miR-3074-5p mmu-miR-3078-5p mmu-miR-3082-5p mmu-miR-3085-3p mmu-miR-3086-3p mmu-miR-3087-3p mmu-miR-3088-3p mmu-miR-3089-5p mmu-miR-3090-3p mmu-miR-3099-3p mmu-miR-30a-5p
mmu-miR-30b-5p mmu-miR-30c-5p mmu-miR-30d-5p mmu-miR-30e-5p mmu-miR-31-5p mmu-miR-3102-3p mmu-miR-3108-5p mmu-miR-320-3p mmu-miR-323-3p mmu-miR-324-3p mmu-miR-329-3p mmu-miR-33-3p mmu-miR-33-5p mmu-miR-335-3p mmu-miR-337-5p mmu-miR-338-5p mmu-miR-339-5p mmu-miR-340-5p mmu-miR-342-3p mmu-miR-343 mmu-miR-344d-3p mmu-miR-344e-3p mmu-miR-345-3p mmu-miR-3470b mmu-miR-3471
mmu-miR-3473a mmu-miR-3473c mmu-miR-3475-3p mmu-miR-34b-5p mmu-miR-3572-3p mmu-miR-362-3p mmu-miR-362-5p mmu-miR-363-5p mmu-miR-369-3p mmu-miR-370-3p mmu-miR-374b-5p mmu-miR-374c-5p mmu-miR-376c-3p mmu-miR-377-3p mmu-miR-381-3p mmu-miR-382-5p mmu-miR-384-3p mmu-miR-384-5p mmu-miR-3967 mmu-miR-3971 mmu-miR-410-3p mmu-miR-425-5p mmu-miR-431-5p mmu-miR-433-3p mmu-miR-434-3p
mmu-miR-466a-3p mmu-miR-466a-5p mmu-miR-466b-3p mmu-miR-466b-5p mmu-miR-466c-3p mmu-miR-466c-5p mmu-miR-466d-3p mmu-miR-466d-5p mmu-miR-466e-3p mmu-miR-466e-5p mmu-miR-466f mmu-miR-466f-3p mmu-miR-466f-5p mmu-miR-466h-5p mmu-miR-466i-3p mmu-miR-466i-5p mmu-miR-466j mmu-miR-466k mmu-miR-466l-3p mmu-miR-466l-5p mmu-miR-466m-3p mmu-miR-466m-5p mmu-miR-466n-3p mmu-miR-466n-5p mmu-miR-466o-3p
mmu-miR-466o-5p mmu-miR-466p-3p mmu-miR-466p-5p mmu-miR-466q mmu-miR-467e-5p mmu-miR-467f mmu-miR-467g mmu-miR-467h mmu-miR-495-3p mmu-miR-500-3p mmu-miR-501-3p mmu-miR-5101 mmu-miR-5104 mmu-miR-511-3p mmu-miR-5110 mmu-miR-5114 mmu-miR-5121 mmu-miR-5124a mmu-miR-5133 mmu-miR-5135 mmu-miR-539-3p mmu-miR-539-5p mmu-miR-540-5p mmu-miR-541-5p mmu-miR-547-3p
mmu-miR-568 mmu-miR-582-5p mmu-miR-654-3p mmu-miR-664-3p mmu-miR-665-3p mmu-miR-669a-5p mmu-miR-669b-5p mmu-miR-669c-3p mmu-miR-669e-5p mmu-miR-669f-3p mmu-miR-669f-5p mmu-miR-669h-3p mmu-miR-669k-3p mmu-miR-669l-5p mmu-miR-669m-3p mmu-miR-669m-5p mmu-miR-669p-5p mmu-miR-675-3p mmu-miR-677-5p mmu-miR-679-3p mmu-miR-680 mmu-miR-683 mmu-miR-686 mmu-miR-690 mmu-miR-691
mmu-miR-694 mmu-miR-698-3p mmu-miR-7018-3p mmu-miR-7023-3p mmu-miR-703 mmu-miR-706 mmu-miR-7068-3p mmu-miR-707 mmu-miR-709 mmu-miR-714 mmu-miR-741-3p mmu-miR-742-3p mmu-miR-743a-3p mmu-miR-743b-3p mmu-miR-758-3p mmu-miR-759 mmu-miR-763 mmu-miR-764-3p mmu-miR-764-5p mmu-miR-7a-5p mmu-miR-7b-5p mmu-miR-802-5p mmu-miR-804 mmu-miR-875-3p mmu-miR-876-5p
mmu-miR-882 mmu-miR-883a-3p mmu-miR-883b-3p mmu-miR-9-5p mmu-miR-96-5p
